# neuroligin clustering involved in postsynaptic membrane assembly

Organism: Mus musculus
Source: Gene Ontology annotations
Aspect: biological process
Evidence codes: IDA direct assay; IEA electronic annotation; IMP mutant phenotype

The receptor clustering process involved in assembly of the postsynaptic membrane in which neuroligins are localized to distinct domains in the cell membrane. Neuroligins are neuronal cell surface proteins on the postsynaptic membrane that mediate synapse formation between neurons.

Genes annotated directly (4):
- Cdh2 (cadherin 2): involved in, IMP (occurs in hippocampal pyramidal neuron; occurs in CA3 field of hippocampus) PMID:20534458
- Magi2 (membrane associated guanylate kinase, WW and PDZ domain containing 2): involved in, IDA (occurs in cerebral cortex neuron; occurs in dendrite) PMID:20534458
- Nrxn1 (neurexin I): involved in, IDA PMID:21424692; IDA PMID:15620359; IEA
- Nrxn2 (neurexin II): involved in, IDA PMID:21424692; IEA

Identifier: GO:0097118
Synonyms: postsynaptic neuroligin clustering
Parent terms: is a receptor clustering; part of postsynaptic membrane assembly
